Disease: tubular aggregate myopathy 1
Species: Rattus norvegicus
Database: Alliance of Genome Resources disease annotations
Description: A myopathy that is characterized by the presence of tubular aggregates in myofibrils and has material basis in heterozygous mutation in the STIM1 gene on chromosome 11p15.
Identifier: DOID:0080089
Synonyms: autosomal dominant myotubular myopathy; TAM1
Parent terms: is a autosomal dominant disease; is a Tubular Aggregate Myopathies
Evidence codes: IEA electronic annotation

Associated genes (1):
- Stim1 (stromal interaction molecule 1): implicated via orthology, IEA based on STIM1 (Hsa), Stim1 (Mmu)
